obsolete vesicle docking involved in exocytosis
Xenopus tropicalis, Gene Ontology annotations

OBSOLETE. The initial attachment of a vesicle membrane to a target membrane, mediated by proteins protruding from the membrane of the vesicle and the target membrane, that contributes to exocytosis.

Identifier: GO:0006904
Aspect: biological process
Evidence codes: IBA biological aspect of ancestor

Genes annotated directly: involved in, IBA (5):
stxbp2, stxbp1, stxbp3, vps18, vps11
